Loss of facial adipose tissue
Homo sapiens, DisGeNET, all sources

UMLS: C1837767
Class: Finding

Score 0.1 to 0.3 (6):
- ERCC8 (ERCC excision repair 8, CSA ubiquitin ligase complex subunit)
- ERCC6 (ERCC excision repair 6, chromatin remodeling factor)
- KCNJ6 (potassium inwardly rectifying channel subfamily J member 6)
- PPARG (peroxisome proliferator activated receptor gamma)
- ZMPSTE24 (zinc metallopeptidase STE24)
- POLR3A (RNA polymerase III subunit A)
